Organism: Mus musculus
Source: Rat Genome Database disease ontology annotations
Evidence codes: IAGP association of genotype and phenotype; ISO sequence orthology

Genes annotated directly (4):
- Kptn (kaptin): IAGP from MouseDO; ISO from OMIM; ISO from ClinVar PMID:16199547
- Ppp2r5c (protein phosphatase 2, regulatory subunit B', gamma): ISO from ClinVar PMID:25741868
- Rab5c (RAB5C, member RAS oncogene family): ISO from ClinVar PMID:25741868
- Scamp5 (secretory carrier membrane protein 5): ISO from ClinVar PMID:25741868

Disease: autosomal recessive intellectual developmental disorder 41
An autosomal recessive intellectual developmental disorder that has material basis in homozygous or compound heterozygous mutation in the KPTN gene on chromosome 19q13.
Identifier: DOID:0081206
Synonyms: KPTN-RELATED CONDITION; KPTN-RELATED DISORDERS; MACROCEPHALY-DEVELOPMENTAL DELAY SYNDROME; mental retardation, autosomal recessive 41; MRT41
Parent terms: is a autosomal recessive intellectual developmental disorder
